Disease: leiomyomatosis
Species: Xenopus laevis
Database: Alliance of Genome Resources disease annotations
Description: A leiomyoma that is multiple and diffuse.
Identifier: DOID:5138
Synonyms: leiomyomatoses
Parent terms: is a leiomyoma
Evidence codes: IEA electronic annotation

Associated genes (2):
- cd44.L (CD44 molecule (IN blood group) L homeolog): marker via orthology, IEA based on CD44 (Hsa)
- cd44.S (CD44 molecule (IN blood group) S homeolog): marker via orthology, IEA based on CD44 (Hsa)
